Organism: Rattus norvegicus
Source: Rat Genome Database disease ontology annotations
Evidence codes: ISO sequence orthology

Genes annotated directly (1):
- Ndufa11 (NADH:ubiquinone oxidoreductase subunit A11): ISO from OMIM; ISO from ClinVar PMID:17576681

Disease: nuclear type mitochondrial complex I deficiency 14
A nuclear type mitochondrial complex I deficiency that has material basis in homozygous or compound heterozygous mutation in the NDUFA11 gene on chromosome 19p13.3.
Identifier: DOID:0112094
Synonyms: MC1DN14; NDUFA11-RELATED CONDITION
Parent terms: is a autosomal recessive disease; is a nuclear type mitochondrial complex I deficiency
